Organism: Homo sapiens
Source: Harmonizome dataset BioGPS Cell Line Gene Expression Profiles
Set type: cell line
Association: gene-cell line associations by differential expression of gene across cell lines
Measurement: gene expression by microarray

High expression (669):
SPTB, RUNX2, CREB3L1, ADRA1D, SLC66A1, ROS1, SLN, TTLL7, PPM1E, REEP1, WBP4, SSBP3, MAB21L2, MYL1, RPAP2, MDFI, HOXA7, CAND2, DYRK2, LMCD1, H2AC14, ZBED8, H3-4, TANC2, MYH3,
EPYC, GPATCH2L, ALPL, LRRC15, NTM, ZSCAN2, SSTR3, PER3, RGCC, AJAP1, PRKAB2, ASPSCR1, DYSF, GADD45G, USP33, TONSL, ZNF45, JAG2, DNAJC3, SNX4, FLRT1, SUMO2, ASAP3, GOLIM4, EPHA5,
SUSD5, GPC1, ATG9A, PPP2R5C, MAPK9, MATN2, BCKDHB, TMED5, SUMO4, GNG5, PTK7, RPL5, ELF2, LUM, OXR1, GLRB, DR1, SPCS3, EPHB2, SLC16A7, PPP1R12A, PRKAR2A, HS2ST1, SH2B2, PTOV1,
FBXO42, TSC22D2, SH3GLB1, GTF2B, JMJD6, RAP2A, MTF2, CAND1, MRPL33, DAPK1, FOXN3, RPL32, PKN2, ATP8B2, RNF115, JARID2, SEMA6C, LMO4, NDNF, GREM1, HAPLN1, CHM, PTPRU, SPANXC, POU4F3,
STON1, TTC23, COL11A1, BRIP1, SSUH2, BEND5, SHOX2, DLX5, FOXL2, LOC100131532, IL11, DLX4, MTNAP1, NECTIN1, HSD3B2, KIT, EDN1, TRPS1, CNN3, BAZ1A, GBP1, VWA8, HELZ, H2BC9, UGP2,
SPIN1, COL5A1, FPGT, CASKIN2, ATXN1, PIGK, SOS2, TGFB1, CDKN2C, HNRNPUL1, SNX7, TUBD1, ATP5PD, RBFOX2, PIP5K1A, HIVEP2, MAP4, MRC2, GRB2, PSME4, SLC8A1, DCTN2, EGLN2, NUDT11, PLAUR,
RANBP9, PRPSAP1, ABHD4, ELK1, EIF3E, CD2AP, CPM, ADCY7, TMEM59, GNB1, ZXDB, BMP4, CNN1, LRRC17, CTRC, WDR4, CCN4, PTPRD, SLITRK5, TG, GPR183, AHDC1, CSDC2, FXYD6, HDAC5,
RPRM, MEF2C, SMAD9, MAFB, EGLN3, PLEKHO1, H2BC7, LIMS2, PDLIM7, STAR, PTBP2, SYNDIG1, COCH, NUP62, PDLIM3, PFN2, PICALM, ENSA, EXOC7, CAPZB, EFR3A, FGFR2, ELL, CHD1L, USP1,
SRSF4, BICD2, ARL4A, KDM6A, CLSTN1, H2BC4, COL6A1, ARNT, CCNE2, FERMT2, IFT25, NKX3-2, SELENOF, COL5A2, ANKLE2, KIDINS220, LUZP1, HSF2, ACADM, PITX2, ARHGAP11A, RAD21, H2BC10, COL6A2, ITGB5,
CDC42SE1, FNBP1L, ZZZ3, IL7, PTBP3, FAF1, ACTA2, TMX1, CEP68, PHLDB1, AGTPBP1, QKI, EFHD1, FXR1, TJP1, MRAS, AHCYL2, GCNT1, F7, STARD13, ZBTB7B, CFI, ZMYND10, ZC4H2, HSPB3,
NTF3, CCDC68, TMSB15A, IRX5, CBARP, RAP1B, ZNHIT6, TRO, RALGDS, RFX2, UBR7, FBLN2, WDTC1, PRAMEF10, VEZF1, CLEC10A, DTX3, NEDD8, SGCB, STX12, COL1A1, ACE, SEM1, CENPQ, OGFOD3,
GLMN, MMP14, ARHGEF9, DUSP1, SIAH1, BCAR3, H1-2, SDF4, RNF139, SALL1, RAB23, DIPK1A, MED13, ADGRL2, CILK1, MAPK1IP1L, DNAJC15, EXTL2, LRRC42, MAP3K4, DDAH1, CCDC47, MIIP, RPL11, TOPBP1,
RC3H2, MARCKS, CNN2, DLGAP5, KIFC1, DONSON, CNTFR, PALLD, MAPK11, H2BC12, AGL, CHN2, BRWD1, EXOC5, WWC2, H2BC6, UBE2K, USP15, ABCD3, TLE4, TLN2, TLK2, STRA13, SOCS3, ACOX1,
POLR3C, EPS15, EMX1, KDM5C, CDK16, HS3ST3A1, GBP2, ALPG, HSPB7, PODXL2, RUNX1T1, ZNF816, VASH2, GLI2, EN1, CAMTA1, HHIPL2, PEX6, LHB, PRR5L, CTAG2, PRIM2, RPS11, PPP2R3C, MRPL44,
B3GALNT1, AASS, H4C11, TPM2, TBC1D31, RBBP4, RHOA, H2AC11, SORT1, MYH9, SOX4, RAF1, ZNF415, ZNF512B, KLHL2, PEX13, SPECC1L, HLTF, H2BC12L, NCAPG2, SLC7A1, PTCH1, SEC14L1, AAMDC, GNA13,
ENC1, RXYLT1, CCDC88A, HIVEP1, TAF2, TSC22D4, USP13, LSS, NDST1, KDM1A, PDLIM4, CEP85, TAF12, FANCC, SSR2, PRKCA, DNTTIP2, MXRA7, CDC7, CDKN2A, GALC, FOSL2, SMCO4, AK4, H2AC13,
PCBP4, DNAJA4, CLTCL1, OSBPL9, DNAH6, GLI1, FAT4, MAGEC2, TBC1D19, NKX2-1, IGF1R, RPL38, MYL4, TLE1, CHRNG, TFEB, ZSCAN26, CUL3, ATAD2, PPP2R1A, CCDC85C, CASP6, GUCA2A, YTHDF2, SATB2,
LRRFIP2, SSR3, EML4, STMN1, TEAD3, KCNIP2, BARD1, ADNP, SCPEP1, SYNJ1, PPP3R1, MACO1, RTCA, ID3, DNAJC1, STK38, RAP1A, DSTNP2, KLHDC3, MGAT2, LSM14A, OGG1, TMSB15B, TAB2, GARRE1,
SYBU, ANOS1, BAHD1, ASH1L, SMAP1, TNFSF9, SERTAD2, DCAF7, GALNS, GABRB2, TENT5A, CBX2, GYG2, PLOD1, FMR1, GPC4, IL10RB, MAP4K5, MAST2, PRKD3, SEMA3B, AUTS2, S100A3, STXBP6, PTH1R,
LBH, ACTR8, H3C10, EDIL3, CDH12, ULBP2, ZNF286A, ZKSCAN7, RNF11, PLCL1, SLC4A7, TGFB2, RWDD3, EVI5, ICMT, PTHLH, LMBRD1, HEYL, MRPL13, ARHGEF40, RPS6KB1, CABIN1, ACTC1, FLNA, UBA6,
TTC28, VPS45, CDC5L, VKORC1, OS9, CUEDC1, PLCG1, IBSP, SNRNP40, UBE2G2, ZNF665, CHD8, BIRC5, MXD3, HNRNPUL2, H3C2, USF2, WASF2, ZBTB17, PCOLCE, SETMAR, NARF, GMCL1, DNAJB4, IL36A,
AK1, ACYP2, P4HB, TMEM50A, RYK, TSPAN15, CHSY1, CEP104, ZNF292, FGD1, ACOT13, AMN, BCL10, RPL9, SNAPC1, PID1, LRP3, CFAP410, CLOCK, NAA16, TAGLN, MKRN2, TCF4, STK38L, HIGD1A,
POFUT1, RP2, MICA, EFNB2, C3AR1, LRRC8E, HSD17B10, UNC5B, MPPED2, EYA1, SOD3, HS6ST1, B4GALNT1, OLFML2B, RBP4, TBL1XR1, FRMD4A, WDR76, SPTSSA, GNL3L, RPS29, NOS1AP, RCAN2, TRAK1, MAGED1,
APMAP, SH3BP4, TTC3, DYNLT3, DCK, TPM1, HMGN3, DDX24, RBPJ, RPL22, ELF1, NUCB2, HMGB1, DAPK3, FGF6, SNRPA1, IRS1, NEDD9, FLRT3, PRRC2B, PKD1, GLB1, PBXIP1, PDIA5, ORC1,
ANKRD36, GNL1, ACKR3, LARGE1, MMUT, VAV2, HDAC2, CSPG5, RPS3A, KLF3, CSRP2, CNIH1, MAP3K3, OXSR1, CD24, PYY2, ZNF302, APOLD1, PCSK1N, APPBP2, PXMP2, MEX3D, ARPC2, NRP2, FGF18,
BACH2, OLFML2A, JHY, PLAC8, C14orf132, CCKAR, MAPK8, CBX8, TIMP2, SMC5, QPCT, VAX2, PARK7, EPHB3, GRIN1, LSM14B, TICAM1, CADM1, DEPDC1, ALKBH4, SIKE1, CHPF, IFNGR2, EPHA2, TM2D3,
ITM2B, SLC9D1, BACE1, SPOP, ARG2, GALNT1, CDC42, GTF3C1, STEAP3, ILF2, SLC39A1, NUP85, TBK1, GNB2, CDK14, EAPP, ME3, ANK1, MIS18BP1

Low expression (640):
GGPS1, NSFL1C, PSMF1, TBCE, EMG1, HEATR1, RABGGTA, POP4, EBNA1BP2, TOMM70, DESI2, SNUPN, UQCRFS1, SKIC2, GNPAT, ACTMAP, PSMD6, MRPS16, PPP2R2A, ZBTB11, ADIPOR2, ELP3, PAAF1, NDRG3, MFHAS1,
DELE1, MRPL15, PPCS, DCAF8, TMEM186, THOC1, LYPLA1, CTNNBL1, URI1, TNIP2, TCEA1, UTP6, THG1L, TSNAX, PEX19, TOMM20, RAB5IF, DNAAF5, TMX2, LARP1, MED8, RPP14, IMP4, FBXL14, THOC7,
ARIH1, TRMT61B, MBTPS2, PIGG, NGRN, GNPTAB, BLCAP, CES2, TRIM13, NUP133, ODR4, BIN3, NDUFA9, SEC23B, CYP2A7, APTX, MAK16, ATRX, ADPGK, FH, LANCL2, DDX28, MRPS27, FAM114A2, ACP1,
KXD1, BCKDK, SCO2, NIT2, IMP3, AFG2B, UROS, UBXN2B, TRMT1, TTI1, HEMK2, DCTN6, FOXJ3, ADSS2, OCEL1, FAH, RPS20, MRPS28, SUCLG2, AAR2, TRIP4, MAN2C1, PFDN2, EGLN1, TAF1C,
ZMYM6, NDUFAF1, PHF20, RPH3AL, SCAND1, WRN, GTF2E2, COPZ1, DNAJC24, EMC6, TRIB3, ARFGAP2, IARS2, IMPA1, RRP15, RELB, ERLIN2, EIF4A1, NIT1, ZMIZ2, LTBP3, CTSK, TMEM161A, CLP1, TST,
IDH3B, ELOVL1, PLPBP, HARS1, DDX1, YARS2, MTRR, APBA3, THBS3, REEP4, PARL, RRN3P1, SAMM50, MRM3, MTMR9, YBX1, TGS1, PDHA1, TRIT1, CIAO2B, PEX7, MED24, COMMD4, SNAPC5, BECN1,
PHB1, GET3, VPS41, RPAP1, SLC35H1, RUFY1, MTMR14, RPL24, COASY, POP5, TASP1, KRT10, NDUFAF3, MEN1, CNOT7, COX15, SLC22A5, SCAMP2, RMDN1, APOOL, RESF1, NDUFS2, COG2, ATP6V1B2, CSK,
CCND1, PCNP, AIMP2, CHMP7, VPS33B, PLEKHB2, SETD1B, USP21, SLC25A37, TASOR, TBL2, COQ7, COQ6, DDX47, TAOK3, TSN, DROSHA, MPHOSPH6, NFIB, SF3A3, LCMT1, PITPNA, SWAP70, UBE3B, SEPHS2,
SNIP1, HSPA9, MARF1, MRPL24, RIOX2, ATG4B, CINP, DDX21, PPIH, FASTKD4, TRMT112, CPOX, WARS1, GLOD4, CCDC51, FKBP11, LRRC59, STN1, SGTA, METRN, FKBP1A, DNAJA3, C5orf22, NBAS, MRPL23,
SLC25A12, TFB2M, DUSP12, SKIC8, TP53, TFG, MRPL40, LSM1, RDH14, VPS35, CTSC, GCN1, ACADVL, LEPROTL1, B4GALT2, IFT46, ANTKMT, SHTN1, TJAP1, SLC25A23, TRIAP1, METTL5, RBM39, TBL3, LONP1,
DIABLO, PRKAG1, TMEM41B, NXT2, DDX56, RBCK1, C11ORF48, NDST2, ATXN7, GNPDA1, MTR, PWP1, TIMM10, NDUFA10, PRR13, ANKHD1, CHMP2A, FBXO46, ISCU, NKIRAS2, UTP18, PHB2, SURF2, KAT2A, PIGB,
TAF10, NELFE, NAGLU, NAGPA, ARID4B, RRS1, ANAPC1, COPS7A, TAB1, ABCC10, ZNF263, NPRL3, SLC3A2, PARP12, TEFM, EPN2, DNAJC10, FLOT2, TPCN1, EEF1AKMT3, CDK12, STX4, TTI2, MAP2K4, TSPAN31,
PARN, CLN3, DDB2, NFS1, COA3, MLST8, UBA3, PDHB, HOOK2, SLC35B1, SP2, RCBTB1, LIPT1, KNOP1, FASTKD5, POLR3B, MIPEP, ABITRAM, APPL1, UQCRC2, CSNK2A2, TAF1A, RB1CC1, MTG1, CRYBG3,
RNF10, TTC27, MLXIP, HACL2, CCNH, XPO4, CC2D2B, HMBS, PFAS, LYRM1, RB1, LETMD1, PRKRA, PTPN11, SNX19, INTS9, TMEM11, NOP14, PNPLA6, PURA, WDR41, NACA, PMS2P2, HNRNPA1, UBXN1,
C11orf71, TMEM147, G6PC3, RBMX2, THADA, ABRAXAS2, MEAF6, CELSR3, TMEM208, NSUN5P2, TSG101, MCTS1, IFT38, ORC4, PEX11A, MAPKAPK5, ATP5ME, MAEA, DNM1L, DTX2P1-UPK3BP1-PMS2P11, KIAA0753, TRAPPC12, UCHL5, EI24, MCRS1,
APLP2, METTL8, POLR2G, GRPEL1, C12orf43, PHLDA3, SRD5A1, FAM86B1, ICE1, FAM32A, ATP6V0A1, PDE8A, BBS9, PABPC4, RMND5B, RAD54B, GCDH, KLHDC4, RNF141, PPWD1, ATP13A1, TMEM126B, KIF3B, ALG3, COQ9,
ATP6V0B, SPG7, UBE2D2, ELP4, MLX, DIMT1, MRPL16, ARHGEF3, UTP25, CHCHD7, UBE4A, ACD, MAP3K11, PIN4, MSL3, CDC16, ATP6V1H, NME4, PSME3, STX18, PIGC, QTRT1, HPS5, ARMC1, ATG101,
POR, VPS8, NIF3L1, ATPAF2, MAIP1, DYNC2LI1, CFLAR, DRG2, NAT10, VDAC1, RNASET2, TIMM8A, SPG11, SRR, FASTK, DESI1, MDH2, PLGRKT, C19orf53, NFYC, SYNGR3, SHQ1, AVEN, NME3, DTWD1,
FAM117A, AATF, ZDHHC4, NSA2, WDR26, CTSB, LPCAT1, NDUFV2, NDUFV1, LGTN, DNPH1, DPYSL2, MRPL46, SNX5, RTF2, RAB8A, ZNF200, EDC3, RARS1, BUD23, MIEF1, EDF1, UTP14A, RUVBL1, POLR3E,
AIFM1, OGA, TNFRSF10B, MAVS, ACAD8, C1orf50, BACE2, ZBTB14, PIGA, SNX1, YBX3, EEF1E1, ACO2, TXNL4B, SLC27A3, CPT1A, INTS15, SARAF, KPTN, ARFIP2, KPNA6, SNX24, DPH2, PARG, GGA1,
PANK2, YIF1A, GALK2, DCTN4, GPATCH8, IK, SFT2D2, EIF3G, SART3, UBE2L6, RNF113A, GOSR2, PDGFA, ETFA, CSTF3, TTC17, MED31, RETSAT, ETV5, CTTN, PMS2P5, KAT8, NUDT15, EIF4EBP1, MINPP1,
PYROXD1, PPP1R11, MPPE1, PPP4R2, TRIM8, PHF11, TRIM5, HEMK1, CHMP2B, SLC25A3, TRMT1L, FOXM1, WNK1, ETF1, FTH1P5, ZNF324, RCC1L, MYBBP1A, ZNF202, TULP3, SLC61A1, CASC3, TSEN2, EIF2S2, CHMP1B,
EOGT, CIB1, FTH1, IQCK, RELA, RAB11A, BCS1L, POLR3D, EIF3K, CRLF3, KBTBD11, OSBPL3, EIF1, SRRD, DDX27, AKAP10, OAS3, PRDX6, YIPF1, FASTKD3, PERP, LARS2, POLDIP2, FADD, WDR73,
MRPS12, PPP1CC, ARL1, CLUH, GOSR1, EIF6, NKX3-1, NIPSNAP2, POMGNT1, PDHX, C8orf33, ASH2L, MRPS35, FXYD5, ZDHHC6, BBS1, CHCHD2, ITPA, MOSPD2, EIF3M, MSRA, DCAF17, NSMAF, RRN3, MRPS15,
PFKM, DECR2, SREBF1, PPOX, RETREG3, ZDHHC24, ZFAND6, UBXN8, HDHD5, ABHD11, ZNF430, CDK5RAP3, UBE2Z, THOC5, NACC2, DPP8, MCCC2, MMADHC, CYBA, ZC3H15, MRPS18A, HEXA, GPS2, DCTN5, PCBD1,
TM4SF1, WBP1L, SDCBP, PCYOX1L, RPLP0, AMFR, CRKL, ASAH1, CYFIP1, GFOD3P, ENDOD1, XRCC4, PDSS1, CHMP6, VPS37C

Gene list: SAOS2
Human osteogenic sarcoma, established from the primary osteogenic sarcoma of an 11-year-old Caucasian woman in 1973. (BRENDA Tissue and Enzyme Source Ontology, BTO_0000971)
